Organism: Xenopus laevis
Source: Alliance of Genome Resources disease annotations
Evidence codes: IEA electronic annotation

Associated genes (1):
- vwa3b.L (von Willebrand factor A domain containing 3B L homeolog): implicated via orthology, IEA based on VWA3B (Hsa)

Disease: autosomal recessive spinocerebellar ataxia 22
An autosomal recessive cerebellar ataxia that has material basis in homozygous or compound heterozygous mutation in the VWA3B gene on chromosome 2q11.2.
Identifier: DOID:0111614
Synonyms: SCAR22; VWA3B-RELATED CONDITION
Parent terms: is a autosomal recessive cerebellar ataxia
